congenital myasthenic syndrome 19
Xenopus tropicalis, Alliance of Genome Resources disease annotations

A congenital myasthenic syndrome characterized by autosomal recessive inheritance of defects in the neuromuscular junction resulting in generalized muscle weakness, exercise intolerance, and respiratory insufficiency that has material basis in homozygous mutation in the COL13A1 gene on chromosome 10q22.

Identifier: DOID:0110673
Synonyms: CMS19; COL13A1-RELATED CONDITION
Parent terms: is a autosomal recessive disease; is a congenital myasthenic syndrome
Evidence codes: IEA electronic annotation

Associated genes (1):
- col13a1 (collagen, type XIII, alpha 1): implicated via orthology, IEA based on COL13A1 (Hsa), Col13a1 (Mmu)
